GO term: protein-containing complex
Species: Bos taurus
Database: Gene Ontology annotations
Description: A stable assembly of two or more macromolecules, i.e. proteins, nucleic acids, carbohydrates or lipids, in which at least one component is a protein and the constituent parts function together.
Identifier: GO:0032991
Synonyms: macromolecular complex; macromolecule complex; protein containing complex
Parent terms: is a cellular_component
Child terms with annotated genes: HIR complex (2); condensin complex (8); origin recognition complex (8); gamma-tubulin complex (9); inner kinetochore (8); outer kinetochore (18); Prp19 complex (10); radial spoke (9); radial spoke head (3); polycystin complex (2); stereocilia ankle link complex (4); MAML1-RBP-Jkappa- ICN1 complex (3); zona pellucida receptor complex (6); collagen trimer (27); DNA replication factor C complex (5); transcription regulator complex (365); hemoglobin complex (13); proteasome regulatory particle (19); eukaryotic translation initiation factor 2 complex (4); eukaryotic translation initiation factor 3 complex (13); eukaryotic translation elongation factor 1 complex (3); nascent polypeptide-associated complex (3); troponin complex (7); microtubule associated complex (99); Arp2/3 protein complex (11); spectrin (6); cohesin complex (11); F-actin capping protein complex (5); proteasome activator complex (3); proteasome regulatory particle, base subcomplex (10); proteasome regulatory particle, lid subcomplex (9); prefoldin complex (8); myosin complex (47); translation release factor complex (3); proteasome core complex, beta-subunit complex (10); immunoglobulin complex (53); proteasome accessory complex (24); junctional membrane complex (6); intraciliary transport particle (25); intraciliary transport particle A (15); intraciliary transport particle B (18); nucleocytoplasmic transport complex (8); septin complex (13); SCAR complex (10); Ndc80 complex (4); Rad17 RFC-like complex (2); Mis6-Sim4 complex (1); haptoglobin-hemoglobin complex (10); filamentous actin (17); mismatch repair complex (7); piccolo histone acetyltransferase complex (3); protein-DNA complex (204); protein-lipid complex (17); DNA recombinase mediator complex (7); CAF-1 complex (2); TSC1-TSC2 complex (2); BBSome (8); Scrib-APC-beta-catenin complex (1); NOS2-CD74 complex (1); Seh1-associated complex (10)
Aspect: cellular component
Further genes annotated only to more specific terms: 4491
Evidence codes: IBA biological aspect of ancestor; IDA direct assay; IEA electronic annotation; IMP mutant phenotype; ISS sequence or structural similarity; NAS non-traceable author statement; TAS traceable author statement

Genes annotated directly (23):
- CALM (calmodulin-like): part of, IDA PMID:19855925
- PRPH2 (peripherin 2): part of, IMP PMID:28325841
- SOD1 (superoxide dismutase 1): part of, IDA PMID:17324120; ISS
- ALB (albumin): part of, IEA; ISS
- CRABP1 (cellular retinoic acid binding protein 1): part of, IDA PMID:15907702
- ATP5IF1 (ATP synthase inhibitory factor subunit 1): part of, IDA PMID:10831597; IDA PMID:7397110
- PRELID1 (PRELI domain containing 1): part of, IEA; ISS
- ZP3 (zona pellucida glycoprotein 3): part of, IDA PMID:17894824
- C1QBP (complement C1q binding protein): part of, TAS PMID:11350968; IDA PMID:9084405
- OOEP (oocyte expressed protein): part of, IEA; IBA
- RUNX1 (RUNX family transcription factor 1): part of, IDA PMID:8497254
- ABAT (4-aminobutyrate aminotransferase): part of, NAS PMID:11561735
- KRT14 (keratin 14): part of, IEA; ISS
- UPK2 (uroplakin 2): part of, IDA PMID:8530366
- UPK3A (uroplakin 3A): part of, IDA PMID:8530366
- CBFB (core-binding factor subunit beta): part of, IDA PMID:8497254
- CNGB1 (cyclic nucleotide gated channel subunit beta 1): part of, IDA PMID:28325841
- ZP4 (zona pellucida glycoprotein 4): part of, IDA PMID:17894824
- ELMOD2 (ELMO domain containing 2): part of, IDA PMID:17452337
- UPK1A (uroplakin 1A): part of, IDA PMID:8530366
- MBP (myelin basic protein): part of, IDA PMID:19855925
- SLC51B (SLC51 subunit beta): part of, ISS; IBA; IEA
- UPK1B (uroplakin 1B): part of, IDA PMID:8530366

Genes annotated directly: part of, IEA (340):
PYCARD DAZAP2 HCFC1 CD9 KAT5 GGA1 DDB2 CD44 FRMPD1 STRN TOP2A PSMG4 RYR2 EPS8L2 HIF1A CASP1 ARK2C SNX1 ERLIN2 DDX20 MTREX TAF6 HES1 CARD9 MIER2
CASP9 PSEN2 PPIE KIF11 A0AAA9S9T4 TRAF6 ILDR1 NCOA3 CD19 UTRN KCNJ8 VCP PADI4 CLDN3 CLDN1 MAPK6 SIN3A SYK NCOR2 MITF ZMPSTE24 BRCA1 QARS1 APC PRDX3
MALT1 SIRT3 ALK CLNK UFL1 GGA3 HSP90B1 BCL10 ARHGEF2 LY6G5B CALM2 SPTB CGNL1 SPATS2L ESR1 SDF2 PEX5 CRYBG3 RASIP1 CRKL CITED2 HDAC6 RASSF2 VSIG4 NPPA
MYH2 OGG1 HDAC1 PXK RAD51AP1 SKIL SMAD1 STAU1 WASF2 RFC3 NAE1 DNAJC19 EGFR HNRNPAB UBQLN1 POLRMT CAVIN1 PARP9 SMAD5 SSBP3 EMC1 LDB1 SNX2 HTRA2 CHRNA6
PDSS2 METTL21C RGS11 C3 RIPK3 CD69 PECAM1 DYRK2 PGLYRP4 COMMD2 FERRY3 MLLT10 SNX17 CTDP1 MPP4 F11R RYR1 HTT RABEP1 COMMD6 STRA6 ALS2 NEDD4 TOMM40L C1QTNF3
ZC4H2 AMFR PTGES3 PARD3B PCP4 CASP8 CD74 COMMD1 RPL23 CXCR4 PRAM1 EXOG RILP UGGT1 ANKRA2 E2F1 AKAP6 GTF2F1 SIGLEC15 CNTF ERCC6L2 SLC41A1 GNAT3 PDHA1 CUL4B
CIC CHD4 RAD54L RBBP4 NUFIP1 MYH9 NCOA2 VPS26C FEN1 FYB1 CKAP5 PSMG3 ASF1B CHD8 GDF11 ERLIN1 RCC1 DPH2 TRIM28 KHDRBS3 PALB2 TGM3 HYPK PCM1 CEP290
DTX3L TAL1 STX2 NCOA1 COMP AKT1 KAT2B MBD3 WARS1 XPO1 KMT2E VCPKMT QTRT1 RETREG3 KRT18 MGA TAF4 PDSS1 BCL3 KIN FOXO3 SLC7A1 TRIP4 LSM4 ARHGAP29
HAT1 BMP6 ANKRD1 ZFYVE9 CORO1A B4GALT1 KLC2 ARHGAP33 PDHA2 POLG KIF5B UBQLN4 ACTL7A TES DHX9 CIRSR CHRNA3 CNST ASF1A CD2AP RNF220 ZNF703 RAB3GAP1 INSC ABCC9
SMAD7 COMMD3 SMAD2 TRPS1 RAB3GAP2 CDKN1A INCENP GIGYF1 RBBP6 XRCC6 CHEK1 HDAC2 ABCC8 PAM16 WIPI2 ADGRV1 HSPA5 CEP250 PEX19 NR3C1 ATP1A2 CAVIN3 PDCL3 RAD51 TMEM147
IPO4 ZC3H18 OLFM4 SRCAP NFKB1 MYC SET P4HB CDK8 SNTA1 NPPB PEX11G APC2 AR DPH1 KCNJ11 PRKAR1A CRYAA SLC12A7 CCP110 SRRT SIRT1 PEX3 BLM NAT9
CNNM4 PRKAR2A NEK2 ADSL DNM1L OGT HMGCL IRAK1 FAM186B COX11 ABL1 MIER1 XPO6 RIPK1 SNCA DAZAP1 PEX11B SDF2L1 DPH3 ZC3H12A NCSTN BRCA2 CAMKMT UBE2D2 AKAP10
XRCC5 PLEKHA2 GRB10 HMGB2 CCDC93 ATXN1 C1QL2 COL6A2 LAPTM5 C1QTNF2 TMEM102 ERN1 COQ5 MIER3 PTPN1 CAV2 EP300 NPPC NTRK1 SNTB2 NEK6 DGKI ACTA2 RADIL HAND2
KPNB1 CDX2 AXIN1 HNF1A RAD52 MDM2 LTBP1 SSX2IP UGGT2 UBA3 KDM1A SOX9 CDK5RAP3 MREG GPX4

Genes annotated directly: part of, IBA (5):
G3N2V5, HSP90AA1, HSP90AB1, LY6G6C, METTL21A

Genes annotated directly: part of, IBA; IEA (5):
- CRB1 (crumbs cell polarity complex component 1)
- CRB2 (crumbs cell polarity complex component 2)
- E1BJX3
- EEF1AKMT3 (EEF1A lysine methyltransferase 3)
- EEF2KMT (eukaryotic elongation factor 2 lysine methyltransferase)

Genes annotated directly: part of, ISS (13):
- CAPN3 (calpain 3)
- KRT5 (keratin 5)
- HSPD1 (heat shock protein family D (Hsp60) member 1)
- PPIB (peptidylprolyl isomerase B)
- PHB2 (prohibitin 2)
- CRTAP (cartilage associated protein)
- USP10 (ubiquitin specific peptidase 10)
- LBH (LBH regulator of WNT signaling pathway)
- MEF2C (myocyte enhancer factor 2C)
- RGP1 (RGP1 homolog, RAB6A GEF complex partner 1)
- ERCC8 (ERCC excision repair 8, CSA ubiquitin ligase complex subunit)
- RAPGEF2 (Rap guanine nucleotide exchange factor 2)
- CRYAB (crystallin alpha B)

Genes annotated directly: part of, ISS; IEA (9):
ACTB, CFAP263, HOXA11, ID2, NOD2, PPM1F, RIPK2, SLC51A, VPS72
